WAY-641958
Homo sapiens, Probes & Drugs

Targets (10):
- SMN1 (survival of motor neuron 1, telomeric): biochemical pActivity 5.25
- ALDH1A1 (aldehyde dehydrogenase 1 family member A1): biochemical pActivity 4.45
- HTT (huntingtin): biochemical pActivity 5.6
- PTBP1 (polypyrimidine tract binding protein 1): biochemical pActivity 5.25
- MAPT (microtubule associated protein tau): biochemical pActivity 4.65
- PTPN11 (protein tyrosine phosphatase non-receptor type 11): biochemical pActivity 4.9
- HPGD (15-hydroxyprostaglandin dehydrogenase): biochemical pActivity 4.55
- LMNA (lamin A/C): biochemical pActivity 5.25
- GLA (galactosidase alpha): biochemical pActivity 5.1
- KDM4E (lysine demethylase 4E): biochemical pActivity 4.5
